Organism: Homo sapiens
Source: Harmonizome dataset Klijn et al., Nat. Biotechnol., 2015 Cell Line Gene Mutation Profiles
Set type: cell line
Association: gene-cell line associations by mutation of gene in cell line
Measurement: single nucleotide polymorphism by microarray

Genes (207):
ABCC1, ACTR8, ADGRE5, ADSS1, AHCYL2, AK9, AKR1C3, AKR1C4, AKT2, AMOTL1, APP, ARAP2, ARHGAP23, ARHGAP24, ARHGAP33, ARHGEF1, ASH1L, ASPM, ATP1B3, ATRN, BAIAP2, BAIAP3, BIRC6, BLTP1, BLTP3B,
BRSK1, C2CD3, CACNB1, CBR1, CCER2, CEP135, CEP295, CEP43, CES5A, CFAP69, CFI, CHD5, CILP2, CNOT1, COL27A1, COL5A2, COQ8A, CORO2A, CPLANE1, CPNE8, CUTC, CXorf38, DEDD2, DGAT1, DIAPH3,
DMAC2L, DOCK5, DPP3, DTNA, DYM, EHBP1, EIF2AK3, EMID1, EYS, FAM193A, FAT1, FAT3, FBLN2, FBN1, FECH, FER, FOXG1, FZD1, GAP43, GATAD2A, GCC1, GEMIN5, GJD3, GLE1, GLI2,
GLTPD2, GPATCH8, GPBP1, HCFC1R1, HKDC1, HOXB13, HOXC6, HOXD13, HSPH1, HTT, ICE1, IFT80, IKBIP, IRF2BPL, ISCU, ITGAM, ITGB7, KATNIP, KCTD3, KEAP1, KIF4B, KLHL29, KRT75, KRT83, LOC730183,
LRRC56, LRRC8C, LSM14A, LYST, MAP3K12, MASTL, MCC, MCUB, MERTK, METTL4, MICOS10-NBL1, MKI67, MRPL32, MST1R, MTAP, MYCBP2, MYO10, NBEAL1, NBL1, NCOA5, NDST1, NRDE2, NRG1, NSD2, NUBP1,
NUBP2, OLFM3, OR51B4, PDCD11, PDE3A, PDE3B, PDZD2, PER3, PGAM5, PICALM, PIEZO2, PLCB3, PLEKHH3, PLXNA1, POF1B, POLR2B, PPP1R21, PPP2R3B, PRAME, PRDM15, PRKCA, PTGIS, PTGR3, PTPRS, PUM3,
RABGAP1L, RSF1, SACS, SCARA5, SEL1L, SIX5, SLC41A3, SLC44A1, SLC9A2, SLCO1A2, SOS2, STAT6, STK31, STX1A, STX2, SULF1, SYNJ2, TBKBP1, TBX3, TCF20, TGS1, THAP4, TLE4, TMEM245, TOP3B,
TP53, TPR, TRIAP1, TRIM45, TRIM56, TRMT2A, TRPM4, TTC7B, UPF2, USP19, USP40, USP42, USP43, UTRN, UXS1, VPS13B, VPS35, VWDE, WDFY3, WDR11, WDR4, WDR59, WNT11, YAP1, ZBTB20,
ZBTB37, ZFPM2, ZNF507, ZNF512, ZNF527, ZNF585B, ZSCAN21

Set: NCI-H2023
disease: adenocarcinoma; non-small cell lung cancer (lung primary) (Cell Line Ontology, CLO_0008039)
